# positive regulation of mitotic centrosome separation

Organism: Bos taurus
Source: Gene Ontology annotations
Aspect: biological process
Evidence codes: IBA biological aspect of ancestor; IEA electronic annotation

Any process that activates or increases the frequency, rate or extent of centrosome separation.

Genes annotated directly (2):
- UBXN2B (UBX domain protein 2B): involved in, IEA
- NSFL1C (NSFL1 cofactor): involved in, IBA; IEA

Identifier: GO:0046604
Synonyms: up regulation of mitotic centrosome separation; up-regulation of mitotic centrosome separation; upregulation of mitotic centrosome separation
Parent terms: is a regulation of mitotic centrosome separation; is a positive regulation of cell cycle process
Regulates: positively regulates mitotic centrosome separation
